Phenotype: resistance to chemicals: increased (beta-(2-thienyl)-D-alanine)
Species: Saccharomyces cerevisiae S288C
Database: Saccharomyces Genome Database phenotype annotations
Parent terms: is a resistance to chemicals: increased

Genes whose perturbation gives this phenotype (1):
- SHR3 (Shr3p): unspecified, classical genetics PMID:5541525
